Organism: Homo sapiens
Source: Harmonizome dataset GO Biological Process Annotations 2025
Set type: biological process
Association: gene-biological process associations from curated gene annotations
Measurement: association by literature curation

Genes (41):
HOXD3, COL1A1, SOX11, WNT11, DYNC2I1, XYLT1, WNT9A, HOXD4, HOXA3, DLX2, SULF2, ALX1, HOXB3, OSR1, DEAF1, KIAA1217, MEGF8, FUZ, DLX4, DSCAML1, HOXC9, DLX1, WNT5A, HOXA9, PCSK5,
SLC2A10, DLX5, HOXD9, DLX3, HOXA4, DLX6, PDGFRA, HOXC4, HOXB9, HOXB4, OSR2, NOG, UCMA, SIX1, SULF1, RBP4

Set: embryonic skeletal system development
The process, occurring during the embryonic phase, whose specific outcome is the progression of the skeleton over time, from its formation to the mature structure. (Gene Ontology, GO_0048706)
Link: http://amigo.geneontology.org/amigo/term/GO:0048706
